Organism: Mus musculus
Source: miEAA, miRTarBase mature

microRNAs (13):
- mmu-miR-223-3p
- mmu-miR-149-5p
- mmu-miR-592-5p
- mmu-miR-24-3p
- mmu-miR-466n-5p
- mmu-miR-669n
- mmu-miR-574-5p
- mmu-miR-181a-5p
- mmu-miR-466l-5p
- mmu-miR-466i-5p
- mmu-let-7b-5p
- mmu-miR-466k
- mmu-miR-466d-5p

microRNA set: Gria3
